Gene set: M14 cell
Species: Homo sapiens
Database: Enrichr library Tissue Protein Expression from ProteomicsDB
Set type: proteins with high abundance in a cell line or tissue by mass spectrometry
Resource: https://www.proteomicsdb.org/

Genes (301):
RASSF8, WDR24, ING3, DNAJB14, SHC4, NDNF, RBFA, CNIH3, FAM181B, ZNF773, BOK, FOXG1, WNT5B, FOXJ2, GAS2L3, CEP70, CHN2, PRPH2, FMN2, PAPOLG, SIPA1L2, SACK1F, JRKL, PRRX1, ACTRT2,
BACE2, OIP5, EDARADD, KIAA0408, GSC2, ZNF23, TMEM14A, SORCS1, DUSP4, RAPSN, CHFR, ANP32D, AMMECR1L, LTBR, PPARGC1A, SLC32A1, SIRPB1, TCEA2, MIA, HPS1, TRIM15, ARHGAP24, DENND1B, SLC52A1, ACAP3,
E2F3, DROSHA, SLC25A2, KCNS1, HIPK4, USP37, TMTC2, TYRP1, TRIM11, CUEDC1, RAB34, ANXA2P2, CASP9, BBS1, NAGPA, SWSAP1, POLE2, OR52E4, ADRB3, SIRT7, PIGP, GAS2L1, LMO4, LMO1, CD1E,
DONSON, ZFP2, GZF1, ID3, PDE8A, ZNF343, MAML3, RAB39A, RFWD3, CAMKMT, NEURL3, SMYD4, CPT1B, MKX, PLPP7, PIGB, PCGF5, SLC4A8, P2RX7, AHI1, PXDC1, RHBDD3, SOX10, PSD, MAGEA3,
ZEB2, ADAMTS20, AKNAD1, SYDE1, SERGEF, FAM168A, TOX, CCDC97, SKA2, INO80D, GOLGA7B, ZMIZ1, OSGIN2, MZT1, C14orf93, CCNB3, RASL10B, NCR3LG1, USF2, EFNA4, KCNQ2, ZBTB38, LINC00472, MIR22HG, GJD2,
RNASEH1, MIS18A, TGFB3, LRRC42, UBQLNL, BCL2A1, CXorf58, LCOR, PANK3, ANKRD24, ANGPTL7, PKIG, DYNC2I1, MSL2, FBXO15, DTWD2, TULP3, FAM170A, ATP13A2, DRD3, DGCR6L, GPRC6A, PRMT2, ALKBH2, BMP5,
FRMPD3, OR6C68, BEX4, SAXO4, ANO7, SESN3, CAPN8, SNX11, IQCC, SRRM3, CACNA1A, IFT88, SPRED1, OLIG2, PHAF1, TGDS, ZNF324, HAUS4, IFNGR2, SNX10, CST7, PCDHB15, CEP295, CFAP410, SLC30A3,
DMWD, ABHD2, DPY19L3, HAUS8, ZFAND3, RIPK4, CLEC17A, LYG2, CALHM4, GABRP, SHISA2, H1-8, SEMA5A, DIRAS1, OR6C6, MBD5, DLL4, B3GNT9, CCDC150, SFMBT1, CIMIP2C, AHR, FA2H, SUFU, RAD17,
ZNF24, SOX13, ACSM4, TAL1, PTH1R, TNFRSF25, VHLL, C1orf162, HPS4, GPR162, APEX2, ADAT1, E2F4, RFX4, TRPM3, SLC17A8, PCDHGA2, AK5, MCOLN3, GRIP2, OSM, SPATA2L, MAGEA6, TNFRSF11B, CTNNA3,
FAM135B, TMCO4, SERTAD4, RIC8B, TARM1, ZNF679, CEP76, TIGD3, DAZAP2, DSTYK, RLN3, FSCN2, TBC1D16, ATP13A5, SSBP4, EDEM1, SHOX2, ANKDD1B, RASSF3, TMEM183BP, MORC4, SLC37A3, LTB, ERFE, DDX43,
C9orf85, DGKQ, RNASEK, PIGH, TPCN2, SAP30L, PPP1R36, MIGA1, ABCD2, ALK, PTPDC1, IFT38, TSSK3, TBX2, GBP3, PTCH1, MAST1, VPREB1, PADI6, CCDC157, FGD1, METTL25B, CCDC14, GTF2H5, HSPBAP1,
NDUFB2, METTL4, SIGLEC12, IQSEC3, POLR3G, MTMR10, ARHGEF38, ZNF526, DDX11L8, ALKBH8, WWP1, PHF20, PTCD2, SOX5, SNAP91, RNF138, PTPRQ, RNF4, ALG10, ID4, SLC35D3, SECISBP2L, GYG2, FAM161A, FEZ2,
FASTK
